Organism: Homo sapiens
Source: Enrichr library Rummagene signatures
Set type: gene sets mined from supplementary tables of open-access papers
Resource: https://rummagene.com/

Labelled down (10):
- SDC1 (syndecan 1)
- MIX23 (mitochondrial matrix import factor 23)
- PLPP2 (phospholipid phosphatase 2)
- DIAPH2 (diaphanous related formin 2)
- INO80C (INO80 complex subunit C)
- BUB3 (BUB3 mitotic checkpoint protein)
- PLK1 (polo like kinase 1)
- CKAP2 (cytoskeleton associated protein 2)
- DCP2 (decapping mRNA 2)
- VAMP8 (vesicle associated membrane protein 8)

Set: PMC3145766-pone.0022856.s007.xlsx-Down-reg-overrep-bp-BINGO-Unnamed 230
Study: PMC3145766
